# parathyroid hormone receptor activity

Organism: Xenopus tropicalis
Source: Gene Ontology annotations
Aspect: molecular function
Evidence codes: IBA biological aspect of ancestor; IEA electronic annotation

Combining with parathyroid hormone to initiate a change in cell activity.

Genes annotated directly (3):
- crhr1 (corticotropin releasing hormone receptor 1, gene 1): enables, IEA
- pth2r (parathyroid hormone 2 receptor): enables, IBA
- pth1r (parathyroid hormone 1 receptor): enables, IEA; IBA

Identifier: GO:0004991
Parent terms: is a G protein-coupled receptor activity
